GO term: cyclic threonylcarbamoyladenosine biosynthetic process
Species: Dictyostelium discoideum
Database: Gene Ontology annotations
Description: The chemical reactions and pathways resulting in the formation of cyclic threonylcarbamoyladenosine, a modified nucleoside found in some tRNA molecules.
Identifier: GO:0061504
Parent terms: is a tRNA modification
Aspect: biological process
Evidence codes: IBA biological aspect of ancestor

Genes annotated directly (1):
- DDB_G0268496 (hypothetical protein): involved in, IBA
